# PMC8209618-CAM4-10-3839-s001.docx-2-FOXP4 FOXP4

Organism: Homo sapiens
Source: Enrichr library Rummagene transcription factors
Set type: gene sets mined from supplementary tables of open-access papers
Resource: https://rummagene.com/

Genes (26):
- HSP90AA1 (heat shock protein 90 alpha family class A member 1)
- ADGRA2 (adhesion G protein-coupled receptor A2)
- GDNF (glial cell derived neurotrophic factor)
- IDH2 (isocitrate dehydrogenase (NADP(+)) 2)
- GNAQ (G protein subunit alpha q)
- G6PD (glucose-6-phosphate dehydrogenase)
- FZR1 (fizzy and cell division cycle 20 related 1)
- HCAR1 (hydroxycarboxylic acid receptor 1)
- HIF1A (hypoxia inducible factor 1 subunit alpha)
- HRAS (HRas proto-oncogene, GTPase)
- GATA2 (GATA binding protein 2)
- GNAS (GNAS complex locus)
- IGF1R (insulin like growth factor 1 receptor)
- GATA3 (GATA binding protein 3)
- HSP90AB1 (heat shock protein 90 alpha family class B member 1)
- HSP90AA4P (heat shock protein 90 alpha family class A member 4, pseudogene)
- CILK1 (ciliogenesis associated kinase 1)
- HNF1A (HNF1 homeobox A)
- GATA1 (GATA binding protein 1)
- HSP90AB3P (heat shock protein 90 alpha family class B member 3, pseudogene)
- HLF (HLF transcription factor, PAR bZIP family member)
- HOOK3 (hook microtubule tethering protein 3)
- IDH1 (isocitrate dehydrogenase (NADP(+)) 1)
- GNA11 (G protein subunit alpha 11)
- GUCY1A2 (guanylate cyclase 1 soluble subunit alpha 2)
- GRM8 (glutamate metabotropic receptor 8)

Study: PMC8209618
